Organism: Mus musculus
Source: miEAA, GO Annotations indirect mature

microRNAs (2):
mmu-miR-19b-3p mmu-miR-301b-3p

microRNA set: peptidyl-lysine acetyltransferase activity (GO:0052858)
